# PD231927

Organism: Homo sapiens
Source: Probes & Drugs

Targets (5):
- FTL (ferritin light chain): biochemical pActivity 4.4
- LMNA (lamin A/C): biochemical pActivity 5.5
- PTPN11 (protein tyrosine phosphatase non-receptor type 11): biochemical pActivity 6.5
- RORC (RAR related orphan receptor C): biochemical pActivity 5.45
- SMN1 (survival of motor neuron 1, telomeric): biochemical pActivity 5.85
